Organism: Saccharomyces cerevisiae S288C
Source: Saccharomyces Genome Database phenotype annotations

Genes whose perturbation gives this phenotype (5):
- PPG1 (putative serine/threonine-protein kinase PPG1): null, classical genetics, glucose-replete | post-diauxic, significant increase in the steady-state levels of the gluconeogenic output fructose-6-phosphate aft PMID:38452140
- PFK2 (6-phosphofructokinase subunit beta): null, classical genetics PMID:2965996
- FAR11 (Far11p): null, classical genetics, glucose-replete | post-diauxic, significant increase in the steady-state levels of the gluconeogenic output fructose-6-phosphate aft PMID:38452140
- PFK1 (6-phosphofructokinase subunit alpha): null, classical genetics PMID:2965996
- FAR8 (Far8p): null, classical genetics, glucose-replete | post-diauxic, significant increase in the steady-state levels of the gluconeogenic output fructose-6-phosphate aft PMID:38452140

Phenotype: chemical compound accumulation: increased (D-fructose 6-phosphate)
Parent terms: is a chemical compound accumulation: increased
